Organism: Homo sapiens
Source: Enrichr library Virus-Host PPI P-HIPSTer 2020
Set type: human proteins that interact, or are predicted to interact, with a virus or viral protein
Resource: http://phipster.org/

Genes (387):
ALK, YWHAZ, STK11, ASB11, JAK3, PIM1, EHMT2, HNRNPA1, GIT2, STK24, HNRNPM, ANKK1, PSKH1, MAP4K4, ROCK1, LYN, ANKRD55, HGS, PPP1R12A, ASB18, MAPK14, ULK1, GRAPL, DAPK1, OXSR1,
SBK2, CAMKK2, ANKDD1B, RUNX1T1, PTK6, UIMC1, IRAK2, LRRK1, CDKL1, TSSK2, CDK5R2, NOTCH2, DIPK1B, NRBP2, GSK3B, CDK2, PRKAA1, ANKRD1, PTK2, CCNG1, PRKX, ULK2, ARAF, CSK, ERN2,
APP, DCLK2, USP39, PRKD1, BAG3, ISG15, UBC, TTBK1, CHEK2, CDK11B, IRAK3, MAP3K5, CHEK1, HLA-DMA, ASB12, CSNK2A2, MAPK11, RIPK3, ATXN3, CAMK2A, ATM, RAD23B, EGFR, CDKL5, PDPK1,
PLA2G6, FGFR1, SIK1, MAPKAPK3, PTPN1, TYK2, LILRB2, CAMK1, MAP3K1, CAMK2B, EPHB2, HNRNPA2B1, CAB39L, VCP, EPN1, NUAK1, MINK1, RPS27A, DYRK2, STK25, PDPK2P, EPS15, TEX14, NEK6, HACE1,
EPHA8, ANK1, KIDINS220, LRRK2, CDK8, AKT3, GSK3A, CCNQP1, DYRK1B, NPM1, CDK6, MARK2, RBL2, FLT1, MAP2K4, NFKB2, GRK4, MAP3K3, ROS1, ACVR1C, MAP4K1, SIK3, CDK4, LATS2, GRK5,
HSP90AB1, CSNK2A1, PRKCG, PRKAB2, STK4, PKM, NUDT12, PKN1, BTK, STAT3, SRMS, PRKCI, ANKRD16, TGFBR1, GABPB2, SIK2, PRKAR2A, MKNK1, AURKA, MAP3K7, PRKACG, EPHA4, FES, PAK2, RPS6KA3,
PRKAR2B, ITGA4, RAF1, NOTCH1, CAMKK1, EPHA5, PRKRA, PAK4, DIPK1A, GAPDH, COPS5, SH2B2, ANKS1B, PKDCC, ILF3, TRIO, COBL, EPHA7, LCK, LILRB1, ASB15, YWHAE, PRKCQ, BRSK1, TSSK6,
TP53, PRKCD, EPHA6, BRAF, CDKL4, MAST1, RAD23A, PRKCB, TAOK2, PRKACB, PRKCZ, PRKACA, EPHA2, ESPNL, MAPK1, ABL2, NEK3, PHKG2, LIMK1, DYRK1A, FER, CHUK, ANK2, GRB2, PAK6,
CSNK1D, SQSTM1, ANKRD36, MAPK3, FGR, EPHB4, STK32A, CCNA2, PAK1, DDR1, MSN, IRAK4, RPS6KA4, B2M, SBK1, VRK2, FRK, SYK, MAPKAPK5, ASB14, TP53RK, UBQLN4, RET, ULK4, CCNYL2,
UBD, NFKB1, CAMK1D, RB1, ASAP1, GAB2, CSNK1G2, MYLK, ANKRD31, GTF2B, MAST2, CCND1, EIF2AK2, STK40, BLK, MAST4, STAT1, TANC2, PRKAR1B, TRIB2, FYN, CAB39, ANKS3, NDUFA9, SBK3,
BMX, PLK1, ASB2, MYLK2, FGFR2, ANKRD35, MAK, ASB7, CCNB1, ABL1, YWHAQ, RBL1, DYNLL1, CCNT1, FGFR3, GRK6, EPHA3, CCND3, CSNK1A1, PFAS, ASB6, IRAK1, STK36, TARS1, YWHAB,
EP300, CCND2, MAP4K2, CAMTA2, BRCA1, CDK9, CCNB2, CD8A, PSMD4, STK3, STK26, OBSCN, TRIB3, KIR3DS1, MAPKAPK2, NEK4, ILK, STKLD1, MAP2K7, AKT1, CCNA1, LATS1, TEC, PABPC1, MAP3K2,
GRK2, A8MQB9, PRKAB1, SHANK3, SFN, CSNK1E, ANKS1A, MARK4, EZR, MAP3K19, CDK11A, PNCK, TAOK1, FN1, SCYL1, SNCAIP, ESPN, NEK5, MYH9, MAP2K3, BARD1, RPS6KA1, SUMO2, VCAM1, ANKRD65,
PRKCA, SUMO1, CDK5R1, ANKRD49, NEK10, ANKRD29, FANK1, NLK, CCNI2, H2BC21, CDKN2C, MAP2K2, CCNE1, HSP90AA1, ANKRD28, MRPL44, ANKRD34B, UBB, ESR1, IBTK, ELAVL1, TNIK, YWHAH, LMTK3, ITK,
YWHAG, JAK1, PAK3, CDK5, MYLK3, MAP3K14, NEK8, ANKRD61, MUSK, DAPK3, HIPK3, DHX9, MAP3K8, INSR, JAK2, DIPK2B, TTN, CDK1, DCLK1, HNRNPH1, PASK, TP53BP2, PLK3, STK16, EPHB1,
HDAC1, MAP3K4, EPHA10, PRKAA2, CCNP, ARHGEF4, CDKN2A, MELK, PLS3, CCNI, ANKRD66, SRC

Set: Cowpox virus CPXV057 protein (gene: CPXV057 CDS)
